Anxiety Disorders
Homo sapiens, Harmonizome dataset CTD Gene-Disease Associations

Link: http://ctdbase.org/detail.go?type=disease&acc=MESH:D001008
Set type: disease
Association: gene-disease associations by manual literature curation
Measurement: association by literature curation

Genes (2773):
CNR1 SHANK1 PAM CHRNA5 GLO1 NPY1R FOS CRHR2 CRHR1 DRD2 DNMT1 TNF APP RAI1 GNB1 GRM8 NPY NPS CHRNB2 OXT CRP CRH CARTPT GABRA2 UCN
SLC6A3 SLC6A4 HTR7 IFNA2 MECP2 MIF MDK ADORA2A SERPINA1 MAPK1 CASP3 MAPK3 SLC22A2 PRL CYP3A4 BDNF KCNH2 EGR1 HTR2A CAT CYP2D6 PENK HTR2C POMC BCL2
CREB1 GABRG2 NR3C1 IL6 GABRA1 TH ABCB1 BAX VEGFA AKT1 MAPK8 GAL OPRM1 JUN CYP1A2 PTGS2 NOS2 CAMK2A TAC1 NFKB1 GRIN2B HTR1A BCL2L1 IL1B LHB
SOD1 HSD11B2 GAD1 GSK3B IFNG CALCA GFAP RELA ARC HMGCS1 CCK CASP9 SLC6A2 CALB1 INHBE SOD2 PRKCE DUSP1 CXCL8 CTNNB1 TGFB1 CDKN1A IL1A NPPA NR1I2
TRH INS CCL2 IGF1 NRXN3 DDIT3 PDYN NUPR1 GSTP1 DBH PVALB TFRC HMGB2 PPP1R1B MAP1B AR DRD1 CCND1 GRIN2A JUNB IL2 MMP2 NR3C2 EDN1 TAGLN
KCND3 NFKBIA GABRB2 HOMER1 NTRK2 IL10 FSHB LEP FN1 PDGFRA PARP1 PRKCD CDK4 MAOA LSS ITPR1 TP53 ANO3 LPL STRIP2 CYP2C19 CASP7 MBP ADRB1 CYP17A1
MCM5 GRM5 HTR1B GDPD3 CAMK2B ASNS CST3 CYP3A5 STAT3 FAS CCNB1 EGFR CASP8 HPCAL4 NEFH MKI67 ABCC2 THY1 CALM3 SLC18A2 TOP2A GPRC5B BAD CYCS CRYAB
REN CCNE1 NOS1 SLC22A1 NR4A1 GPR88 AGT SLC22A3 CYP1A1 SREBF1 SERPINA3 DEPP1 HSPA5 GRIA2 PRKCA ADIPOQ IGF1R CDK2 SOX11 RGS4 KCNIP4 GNAI2 MAPK14 GPX3 BIRC5
CD80 PLCB1 TGFBR2 NTM GSTA4 RGS2 PGR GLUL CDK1 HIF1A CCNA2 ADRB2 ICAM1 CAMK4 TIMM10B NSF COMT SMC2 SLC2A3 COL1A1 NELL2 PDE4DIP AQP1 FOSB STAR
MDM2 LRRC26 OPCML PPP2R2B MYC NGF FKBP1A SLC17A6 HSPB1 SOWAHA HS3ST2 AJAP1 RPS6KA3 SLC1A3 KRT85 CXCL10 MMP9 GAPDH CYP2C9 CYP1B1 PDE4B UBN2 GJA1 CALR SGK1
MMP13 CAP2 TTC3 RUNX2 CYP2E1 ENO1 CCND2 TTLL7 CSDC2 PRKCB PLCG1 KDR KISS1 MSMO1 WFDC2 COL12A1 ACHE GOT1 CKS2 SOCS2 CHRNA3 ODC1 IL12B PDLIM2 MPO
CRLF1 SCD DUSP6 F2R CISH CALB2 GNRH1 CCDC85C FNDC1 NR4A2 GNAL OLFML3 GREB1 SLC7A5 GAP43 RRM2 ALB HSPA8 ENO2 RIT2 HSP90AA1 SGSM3 SLC29A1 ADORA1 CYP11A1
GFRA2 FOXP1 CDKN1B EEF2K NR0B2 SLC32A1 FNDC4 PLAT GPX1 PPARG IL7 NSD2 TACSTD2 ATAD5 HMOX1 CCNF ABHD1 PRIM1 WIPI1 EIF4EBP1 RELL2 TRANK1 F2 OPRK1 ENC1
IL4 RRM1 EGF CLU SERPING1 ELK1 TIMP4 PARVA STAB2 PCSK1N SNCA ATP2A2 ORM1 MAP2 TTR CEBPB COG7 MAOB BIRC3 ATF3 MOBP RSRC2 INHA RAC1 PTK2B
COL6A3 DTNA STX1B GATA3 HMGA1 PLN KCNJ6 FAM107A NALCN ADAM20 WNT8B SERPINE1 ICE2 ZSCAN30 PER2 MCM3 TK1 GADD45A CTSD CDON CFLAR FOSL1 GNAS S100B SLC22A6
CCND3 NOS3 C1QTNF4 AP1S1 GRK3 NTSR1 COCH CCL5 FABP3 AVP ZEB1 COL3A1 RYR2 ASPH TIA1 ITSN1 AGXT2 ELAVL2 ADRA1B ANKS1B ZIC4 KIFC1 GLS BAK1 ADM2
CYSTM1 SNX29 KCND2 VIM CYP2B6 FGF2 SELP SPATA20 CYP19A1 KLF9 NR1I3 DDT NEFL HMGCR CCDC70 RAF1 AHCY MYL7 AZGP1 HSD11B1 F3 PEX5L SPP1 POLA1 BTG1
CREM HTR4 GRIN1 ALDH1A1 HNF1A CDC25C MFAP4 RAD51 LMNB1 GRIA1 PRSS23 TMEM163 SEMA6A DAO PHF20L1 RASGRP1 ALDH18A1 BAZ1A ID2 GALNT17 MAP7D2 FAM217B UGT1A1 IGSF10 FARSA
GUCA1A FASTKD2 SLC8A1 DAB1 FCRL5 ISM2 DLEU7 AURKA TPM3 DNMT3B SYNE1 ATP2B4 CCP110 ZNF773 TMED5 VAMP1 FOSL2 DLGAP5 COL11A1 NEDD4L MTM1 ACOX3 FABP1 NPPB PBX1
CCN2 ACSL6 EBF3 VSTM2L MEX3A TATDN1 GABRB3 GSTT2 COL4A1 CDCA7L PTPRJ ACACB SREBF2 DBN1 GINS1 TSPAN18 ARFGAP1 CXCL12 APOA1 PFKP KCNMA1 FGD4 G6PD CCNB2 ABCC3
MAPK9 BUB1 MCM4 B4GALNT4 ST8SIA5 GPRIN3 RALGAPA2 PROKR2 TMEM229B ATP6AP1L SPON1 ASPA STXBP5L SCNN1A UCHL1 LIN7B KCNJ3 CDCA3 VCAM1 GSR EGR3 TRHR LYPD1 PLCD3 DGKG
MYH7 AHR DIRAS2 MRAP2 BEND7 RORA OPRD1 SRD5A1 SOCS3 DYRK2 RAB4A BBX TIMP1 CLMP DCX PLCD4 RAB5B SCX PLXNA3 HCRTR1 RAG1 AK1 KIF15 GRM1 SHANK2
ATP6V1B2 ASPM FOLR1 DNAJC27 POU5F2 KIF17 NLRP5 NRG3 TDRD6 DRAXIN CDC25B OGT CXCR4 HSPA9 MYO19 SMIM15 CHURC1 CRYBG3 TNRC18 DISP2 TTLL13 EPPIN OXLD1 MTOR PTPN3
NDUFA7 HJURP PHIP FGF1 BNIP3 ENPP2 SST CTSB SHCBP1 KLF4 ABCG2 GSTM2 CASP6 HMMR LEPR PADI4 BAZ2B NFE2L2 S100A8 BRWD3 RIMS1 RSAD1 CCL28 KCNJ13 CPTP
IL2RA SH3RF3 ATF4 OVGP1 CKAP2 FBLN1 NFYB SERPINI1 GABRA4 SDC4 ACTB CDC6 FHIP1A HSPA1A CDC20 RELB AKAP9 ADAM12 SOSTDC1 MAP6 CPAP MBNL3 CDH5 MAP2K1 PSRC1
CYP27B1 POR MYLK2 TLL1 SMYD1 UBE2C HDHD2 KDM6B CACNA1F MCM2 S100PBP USP49 NME4 NCAPD2 FAIM2 CDH22 MCTP1 NOVA1 PFDN5 EFNA3 KLF5 ASAH1 GRIN2C ATR PRIM2
PLCB4 GPX4 RGS8 TRIM59 GPRC5C BORA PLEKHB1 PROCA1 ATP5MG INO80D KCNG4 L1TD1 PTPRN2 SATB2 ADRA2A GDPGP1 RUFY2 OTX1 IQSEC3 NWD2 CILP MAMSTR HINT2 SMCHD1 ARHGEF39
TMEM179 GH1 IFIH1 POLA2 GLI2 IDI1 TSC22D1 INHBA CYP11B1 PRLR ALDH2 APOE TOX3 ITGAM TXNIP ACTC1 KIF1B FLT1 IRS2 STAT1 ACSS3 KCTD14 CEMIP KIF21B ADAT2
SUSD4 DACH1 CACNA2D1 SLCO4A1 APOD CHST15 CYP46A1 STK38 KCNE2 MICAL2 CTSL FAT2 LPAR2 CLHC1 PRDM13 ATOH1 SOX14 CD96 SPRR2F PHGDH AGTR1 CENPE RBL1 FASLG PPP1R15A
INSIG1 SLC2A4 CDC42 RGS9 RAD54B DSCC1 FGF12 TBC1D4 ANO10 DOCK7 CBX2 NUP93 ESCO1 SPTLC3 IWS1 PBRM1 EGR2 SPC25 CEBPA AMH CBX7 KCNJ5 CD276 ANKRD12 PCNA
NDRG1 ABCB11 LEF1 GBX1 SHISAL2B PXYLP1 MSH4 KSR2 PLD1 ATP5F1B RET CRIPTO PRUNE2 TSHZ2 ANKRD22 SV2C UQCR10 PPARGC1A ACO2 EDNRA SULT2B1 ANK1 KDM5B RAPH1 PARP14
MAL2 SLC1A5 CDK6 CD8A CEP55 DHCR24 SPATA45 CLRN2 SPACA5 ARHGEF33 OR52E2 SYP RAPGEF6 CRYBB2 PDGFRB CSPP1 SLC38A10 FTSJ1 INTU CYP2C8 MAP7 DACT2 HS3ST1 CENPN CENPM
XBP1 GOT2 IL12A CCNA1 RACGAP1 TGFB3 PIP5K1C SERPINB1 ROCK2 RPL37A CTNND1 ARL4D SMC4 GABBR2 MCF2L IGFBP2 PER1 E2F8 FASN PHF6 GNG8 NAP1L5 ANGPTL3 LARP7 SRGAP2
MAPT TNFSF11 PLA2G2E ASXL3 RASGRP4 HDAC1 CNPY1 ARL16 SMIM1 PADI6 TBATA MYRFL ACTBL2 LRRC55 RALYL NANOS2 CLEC12B PRRG3 SCRT2 UNC80 RUNX1T1 ABCC1 PLP1 GNAO1 DDR2
FRY PKM ATM BHLHE40 DRD4 MELK GAD2 TUBA4A DVL3 SENP1 DCPS RFX5 CELSR3 NMNAT2 NUP205 GPR37 GBP4 SLC2A1 PBK MACROD2 GPC5 GARNL3 TMEM130 SLITRK4 VTCN1
ACRBP CNTN2 MMP28 ATXN7L2 RGS7BP SLC4A10 KNTC1 SMAD3 FOXP2 MET TF ITGA4 NCAPH LITAF RARA ATF2 THBS1 HSPA4 SFRP1 GTSE1 SLC51B ARRB2 PLXNA2 ASF1B TIMP2
UCP2 BCL2L14 INSM1 IGSF9 GAR1 RCOR2 GALNT15 PARPBP GNB3 TMEM171 TANC1 RPS6KC1 CD320 KNG1 CITED2 MMP3 HRH1 AKR1C3 NQO1 B3GAT2 ZBTB7B GLT1D1 RETNLB TBC1D20 LRRC34
SHE CLEC5A ATP5MK PAPLN FABP9 GGT6 SGSM2 MTMR14 TCERG1L ADRA2C SPC24 RB1 SQSTM1 PTEN CCL3 ART4 HJV UXS1 SMPX LDB3 SPATA19 TMEM132E CCDC8 TBC1D21 NUPR2
VWC2L CACNG7 MSS51 CCDC148 LRRTM3 BEND4 UHRF1 MAP3K1 CENPF DACT1 TFAP2C ARHGAP11A RECQL4 GABRB1 PLAGL1 HTR3A FYN GABRP KIF18B RBP7 PCDH9 PDE7B SRSF6 PITPNM1 KIF5A
ADRB3 EFHD1 CST6 ATP5F1E NCAPG UBE2T FGF14 DIP2B EPB41L5 CALY FAM53B AP4E1 OLIG3 SCGB3A2 OGDHL NECAB2 DNAJC6 ATAD2B PTTG1 IGF2 OR2K2 LOXHD1 PRR32 TPGS1 NXNL1
SCP2D1 RBM12B SPINT3 NIBAN3 RP1L1 LRRC72 SPATC1 LMNTD2 SLC7A1 CSNK2A1 ANXA1 LRRFIP1 HPCAL1 NFE2L1 MEOX2 ARID1A CASP4 PLPBP EPHA5 LRRN3 ETV1 GFOD1 DNMT3L MYH14 HRAS
SLC6A6 MCL1 FNBP1 CLDN2 CDH18 CENPU NALF2 MMP27 ZBTB39 BRINP3 FAM43B MYH13 L3MBTL4 TBC1D32 GRAMD2A FAT3 SLC38A9 TEAD2 TOMM7 KCNK12 DNAH8 TUBG2 PNCK GPR137C CD6
RBM4B TPX2 TRIP13 HLA-DQA1 CAPZA1 ALAD GABRA6 ESR2 TRIOBP OPRL1 ST13 HIVEP1 RFC3 FOXO3 MT1A DAPK1 SQLE GLUD1 MYBL2 TRPV1 CAMK2N1 SLC17A7 ST8SIA2 RSPH9 GPC2
RPGRIP1 CNTLN XPO7 TRDN ESRRB SLC16A8 CREBL2 PKNOX2 CENPP PPM1J H2AC21 SNAPIN OTUD4 S100A11 LOX GSK3A NNT PDGFA S100A9 PF4 COX4I1 MCM10 NFIB ZFHX4 TROAP
TIMM8B RNF43 RIPK4 DLEU2 PPP1R3A DEUP1 PCDHB16 LDLR HPN NAB2 GPD1 JUND LTN1 FRYL CYP20A1 SYTL5 POPDC1 IGFBPL1 CPNE1 TEX2 FAM13C BUB1B FABP5 TNFRSF1A GABPB1
CELSR2 GRIK2 INPP5A NPTX1 ROBO2 TNFSF10 SCG2 BNIP2 ECT2 IQGAP3 SLC39A10 CDK5 FADD TRIB3 CATSPERG ZNF274 TOPAZ1 RUFY4 TGM6 TIMMDC1 DMRTC1B GPR75 PDE5A CEBPD EZH2
PHB1 KIF20A BTG2 MACROD1 NUP155 ARHGAP26 TLN2 EPS8L2 TFEC TFAP4 ENTPD4 KCNC3 USP31 ADAM22 ALG13 FGF6 PPP1R1C PDE1C SLC8B1 NEK2 ARHGEF37 SEBOX CLRN3 SRRM4 TMPRSS13
COA5 PLEKHG6 VSIG10 NHLH2 ACLY GRK6 TUBA8 ME3 ATP5MF ASIC2 CD70 MAGI1 CAV1 MGST3 NES CLDN4 LOXL1 CDKN2A ACTA2 B3GAT1 DOCK11 NSL1 JPH3 KIRREL1 TEX30
MCU FOXL2 HCN3 MMP1 RAD51AP1 HSD3B2 PIMREG NFATC4 EBF1 ITPKA G2E3 SFXN2 AKT3 FLNA PRKACA NCAPG2 PTGS1 CCT2 EPO FOXM1 KPNA2 ALDH6A1 PRC1 KIF23 FABP4
PTK2 BBC3 CDCA5 INTS11 SCARF1 COPS9 OMG ZMYND15 AGBL2 LANCL3 LMBRD2 KCNG2 RBM41 NHLH1 USP44 IL5 FBN1 CTSK MAD2L1 BMP7 ACP5 FKBP4 SYT2 SKA3 TICRR
QSER1 XCR1 UBE2W TMEM38A CASZ1 CKAP4 RASSF4 LBR OSBPL1A NRN1 SNRK CYP2A6 DRD3 ALDOA YWHAB KIF20B ANGPT2 MSH6 CXCL2 TGFA TLR4 CCDC175 MLIP SMIM20 TMEM181
FRMPD3 NLRP2 PLPPR3 ZNF184 DCDC1 PDZD9 TSGA13 MAGEB16 GGNBP1 TMPRSS11A PCDHA8 ARHGEF38 PLEKHD1 XKR7 POM121L2 APOB ACVR2B NOP58 POLQ VAMP2 PSD3 KALRN CD93 ZBTB10 GMPS
CDC42BPA FRMD4A VWF HDC SLC5A1 LIAS GATAD1 MGAT5 RNF141 GTF2A1 PRCP EYA2 GMPPA ELK4 PRX UHMK1 SLC12A8 ATP2B3 TAS1R3 KCNQ5 NRP1 PTGDS EFNA1 BCL2L11 XDH
BRIP1 CKLF AVPI1 GABRD KIF18A POLE CP MCM6 SLC35F3 WDR41 NRK EBF2 RPRD1B TXN SNTG1 TTLL5 CELA1 LCN12 QRFPR PDE6H IL1RAPL1 KIF2C GCLC BCHE MYO1B
ASS1 PRKCZ SYT4 GALNS WDR72 MIS18A THEM6 GEMIN6 NTNG1 HIRIP3 MAS1 CAP1 URB2 IRS1 TM6SF2 IAPP SLC9A7 CSN3 SCN4B NOTCH1 CDH2 CHRM1 EEF2 MAP1LC3B CENPK
MOGAT1 MEX3B NR5A1 CDCA2 INSR BARD1 TFF3 NFKBIB AURKB MMP7 FKBP1B NEIL3 ATXN3 ADHFE1 NUF2 FBXO5 ACTG2 CSRP1 HPCA OR10S1 OR4D2 DYNLT1 HOXD1 OR8B12 RAD21L1
XIAP POPDC3 MRGPRX2 OR5A1 GRM3 ELL3 RTP2 MPTX1 MFAP3L OR5V1 COPZ2 OR1L8 SAMM50 LYNX1 LRRC37A OR2AG2 OR6Y1 RCOR3 PTPRU GAPDHS MS4A13 PHLDB3 TRBV1 GPR82 NDUFV3
TSPAN2 NUP37 AK5 EIF4EBP3 ABCA13 FITM1 PTPN4 IL17D AIPL1 GIMAP8 CORT ARK2C CCDC116 ERI1 ULBP1 ASIC4 SMPD3 CMPK2 SLC16A7 GAA TOPBP1 C7 ATF6 MROH7 EDNRB
MBOAT4 FRMPD4 CCDC83 TSPEAR TNIP3 TAS2R1 SNHG14 LILRA6 ZNF250 PILRB ACER1 SLC22A8 PVR CDT1 IL4R BDKRB1 PLXNC1 JPH1 SOBP GLCE BABAM2 ROBO4 AKAP10 FGD1 HCFC1
SPCS2 EFNB3 ME1 CLEC7A GAS7 GATA1 BHMT EZR ADAM17 HAS2 INSIG2 TAAR1 MAB21L1 SCML2 ESYT3 GRAP2 NEUROD4 ANKRD40 TMEM125 RAP2C ELMO3 INSM2 OBI1 PLCXD3 DPP10
TRPC7 LDHB DPYSL3 ALS2 ARHGEF7 BMAL1 IL33 IL23A NFIX HMGB3 DCAF8 METRN DTNB FNBP4 RERE UIMC1 CALM1 AREG PRDX2 CGA TACC3 EEF1A1 NUSAP1 ADAM8 ADCY7
IL17RB IGFBP5 ERN1 VDAC1 GLTP WNT2B CDH8 TTF2 NR2F2 BMP6 CCDC85B HDHD3 SLC1A4 SRC CRTAM ZFP42 DRC3 ANKRD34A KCNMB2 SMARCD1 HES3 COG5 ST6GALNAC6 DOK3 SNRNP35
NEURL1 CEP164 CAMKK2 CLIC1 NDUFV2 TNS3 PDK1 ITGAD SLC4A5 CPNE9 AMPD3 TNFRSF9 CES2 E2F1 BRCA2 CYP51A1 DPP4 HDAC5 AK3 E2F7 FIGNL1 HNRNPDL ACTN2 PLLP GNG7
AFAP1 PLEKHA1 ABR CDCA8 ARHGDIA SOCS1 HSD17B1 FST ATP1B1 PTGES KLHL24 PTGER3 GHRL PIM1 FANCI NASP PRKCG HSPB6 DUSP8 TPH2 AGAP2 TUG1 PRM1 RNF112 PSD
TBCK DLG2 NAGS TESMIN MMAB KLK6 UQCR11 PPP5C CENPH NAA15 CA8 PTPRS BID RFWD3 MGLL ADIPOR2 DBP MDH1 CPT1A MKNK2 PDHB OGA DBF4 TTPA VEGFD
VLDLR SLC11A2 GSTM1 ANPEP FGF21 CHRM3 ANXA3 PLK1 CD14 SETBP1 IGSF1 HCRT NKD1 GNAZ QSOX1 ANK3 TIMELESS IRAK2 CD44 GALNTL6 UTS2B PRDM9 URAD CCDC60 FER1L4
OTOG WNT5A SDC2 EXO1 HSF1 GCK MAB21L2 SPOP ZNHIT6 TIMP3 SPIN1 HELZ2 SEC16B CHRNA10 CA2 CRB3 MLXIP MAGIX STMN1 GSTA2 TEX22 ZNF366 APOL2 OR2H2 OR5AC2
ZNF397 NLRP4 NMS BRICD5 KANTR ZNF182 PNISR SULT1A1 OR2AG1 SIRPB1 NYAP2 LURAP1 CD300LD ESR1 PLK2 TNFRSF11B AQP4 STAT5B SGMS1 ATP5MC1 DNPH1 APAF1 PDE10A RPS16 GPX2
EOMES THNSL2 RGS17 BRD8 HLTF MXD3 GABPA ATP1B2 SATB1 HELLS CHAF1A CHAF1B PCDH7 TSHB HNF4A CKB SRGN PPP3CA RND3 NT5E EPHX1 ACSL3 PCNP WDR45B OGFOD1
POLR1A ARSJ CTRC USH1C MYT1 USP43 GSN GCG SLC1A2 TRAIP CYBB DLG4 CKAP2L CORO2A CELF1 AIFM1 IL2RB ATP1B3 STAT5A ATP5F1A JAK2 SELENOP FOXO1 TSC22D3 ACACA
NKAIN2 BPIFB6 GNG13 URB1 WASF3 NOL4 ZFP57 SLC46A2 ZNF282 LCA5 ATP6V1G3 COL24A1 DMD IGFBP6 PRKACB FANCD2 ZBTB20 PDP2 TMED9 UAP1L1 TIE1 RPL41 DNM2 THPO CREBRF
CLOCK PIM3 CASP1 PRTG MARCHF5 IRAG1 PPM1E SLC60A1 CHAT MYCN EIF5 LTA PTGR1 B2M SPDL1 PHYH HDAC2 NOCT PLAU ERRFI1 PNLIP CYP2R1 VIPR1 FXYD1 FNBP1L
COX7A1 CNTN1 PRDX6 NAMPT TPD52L1 HTR2B ANXA6 SLC27A1 CSRP3 ANGPTL4 UBC NEFM TCF4 HPGD CHAC1 IFIT1 RGS13 DIO2 PRPF31 CDH7 ELF4 HPS1 SYT1 CHN2 PSEN1
ELF1 LRBA PLEKHA6 GIPC2 ESPL1 E2F2 MDGA1 DCAF17 PJVK ZBTB49 ADRA1D CDKN1C NFYA SCN1A TJP3 RBMX CNTNAP2 HES5 KLF11 ACOT4 TOR3A IGSF9B DSCR8 CERS3 SLC19A1
NLRP9 SPINT4 MYO1H LOC100507656 ACP7 MAP7D3 OR2Z1 OR2A25 OR10AD1 TACR1 OR10C1 ZNF526 IFNA13 NTS FMO1 HLA-DMB RASL11A TAGLN3 DISC1 FGF3 GALR1 SPOCK3 COX6B2 BCAN MT2A
GCH1 HMGB1 NRG1 FGFR1 PECAM1 BGLAP HSPA1B PLA2G5 NUCKS1 SERINC2 CENPI KLF12 NTF3 STC2 UCP1 SOX9 SRD5A2 CAMK2D PRSS8 NR2F1 ACSL5 TMPRSS2 HMGCS2 CASP12 PDIA3
HSP90B1 MME AKT2 LIN7C HDAC8 CNTROB RMRP MANBAL HUNK LHX1 ZNF613 CA7 ASB16 CSMD3 DUSP19 STAM2 CBLN4 DSCAML1 MIA PABPC1 HIF1AN CNTN4 PCSK9 DCLK1 TMEM120B
ALPL ACAN GNB2 ZWILCH TNFSF12 SSTR3 PAX8 MBNL1 STIL PTHLH CHRNA7 IGFBP4 GSTM5 SNAI2 ADORA2B PLPP3 GAS6 RBMS1 HBG1 DKK1 CDH23 WBP4 IL33R ZC3H13 ANGPTL6
INTS7 RASSF3 PPTC7 SEPTIN8 NECAB1 SERTAD4 CNNM3 GSTA3 SLC3A2 CES1 OIP5 SYNE2 SYN2 PRKCI CPE CIDEA ANGPT1 TFF1 ANKLE1 CA12 ZNF618 TCHP PRMT8 ADAM32 PCDH11X
PNPLA5 DOK6 SPARC CKS1B BACE1 GNAI1 ADCY10 SPATA13 PPFIA4 CIB2 CDK19 ADAMTS7 SPOCK1 KAT14 CXCL1 UBA52 ANTXR2 NAV2 SLC7A8 ESCO2 PKLR GSTO1 RBP1 SERPINH1 KLF10
PIDD1 KRTAP19-4 SNHG9 ZNF646 ZNF606 IGFBP1 GRIP2 STAT6 SLC39A14 SLC6A8 MARCKS MMP12 PMP22 SP1 NPPC SACS L1CAM SAA2 CX3CL1 CDKN2C SLC22A4 PPP2CA FCGR1A PTCH2 XK
CLIC3 GOLT1B FXYD6 MCOLN2 RTN4IP1 HASPIN DDIAS ALDH3A1 JAK1 SLC5A5 GPT TMEM160 TMEM255A KRT78 KNDC1 SYT10 ADCY5 C8B RELN GRIA3 NCAM1 ARRB1 LMO7 SCARB1 IL18
PON1 PPP1R12A MAFF TPM4 PARK7 SPTBN2 GRIK1 SOX13 TTC39A LURAP1L PAK6 BCL11B GPX6 PFN2 FANCA HNRNPA3 ATP5PD ERCC6L NABP1 SET OLFM1 PPP3R1 NFATC3 PPP1CA PLA2G4A
DDIT4 CDKN2B DDAH1 GPD2 SORD EIF5A RASD1 ACE HNRNPA1 LIN7A RHEB FBLN2 MAP3K8 ALDOB ABAT IKBKG POLE2 SBSPON MAP1A RFFL TP53I11 CPA2 PHYHIP ARPC4 AKTIP
TTC36 SPINT1 RAMP3 CCDC136 KISS1R KRT71 GET3 GIMAP5 GMEB1 ZSWIM6 CATSPERD KCNAB2 SEMA3A BARX2 GVINP1 HS6ST1 CXCL5 TNC RPS6KB1 AGTR2 VASP OPALIN ZNF496 HNRNPU ZNF473
PMEPA1 AMER3 CCDC74A PLCH2 FDX1 TGFBR3 ZCCHC13 GDF10 ITPRID1 ATP1A1 COL1A2 CYP11B2 ATP2B1 TTK GRIN2D KCNA1 GDPD5 CLSPN SCAF11 NDUFA2 N4BP1 ADM AGRN ALCAM LPIN1
MYH6 SYT9 TTC28 FUOM PCP2 BLTP3A ARHGEF15 PPFIA3 PLEKHG1 PCBP3 ANXA5 PRKAR2B GCNT2 WWOX GLIPR1 PER3 SPSB1 DNAJC3 TESC DPH5 CPLX1 MFAP2 EHD2 NKX2-1 PGC
RAD17 HES1 BECN1 CCR2 POU5F1 CKM PLIN2 NEDD4 ABCC4 TNFRSF1B ITGA5 RPSA KCTD15 SLC25A36 RBM33 CA4 KCNJ4 SEPTIN4 ACSL1 SLC1A6 HIGD1A IVD ATF1 DLAT PPP2R1A
TMEM252 SALL2 PRDM8 PPP2R3C TGFBRAP1 ARHGEF10 SCAF4 TM4SF20 TMTC3 KIN DNASE2B LHCGR DEFB114 PCDHB17P SLC6A7 CMTM5 CCN1 ARG2 DCK H19 CCL1 BMPR2 ATRX SFPQ GRIA4
SFRP4 WDR4 GRIK5 NUMA1 BMAL2 COL4A3 PHLDB1 GIPC1 LGALS1 RETN FGF7 F5 UGT2B17 KCNN2 RAMP2 NME2 STAT2 IGFBP3 ACTR3B KEL MMRN1 FXYD7 STK35 IPCEF1 CBLN1
SLC40A1 ACADM ALPP SEL1L ETNPPL HSPB7 UQCRH CAPZB RAB23 CD74 RBM5 CNN2 RPLP1 IRF2 FCGR2B MASP2 CMA1 PPARA DCXR PFKL CDH13 ZFP36 HRH3 PAK1 A2M
CDH1 CFL1 IL1RN PSMD1 PIGA TUBB HSPB8 MMP16 SLC25A27 MYL9 EML2 TUBB3 CLIP4 CCR5 RHOB PLXND1 EFNA2 ZNF467 ARVCF MACROH2A2 DKK4 CTNS SNX13 DPF1 DLK2
MMP14 STIP1 CPSF4L NPY4R GADL1 ZNF76 EDN3 OXTR TUBB2B RAB31 ALAS1 SLC16A1 LHX2 KCNK2 WFS1 CLDN11 SMAD7 TFAM NME1 CDH11 HSD17B10 NCF1 GSTT1 FADS1 MTHFR
OPA1 SKA1 HTR1D GRK2 SCG5 PTER KIF5B HNRNPL CNKSR2 SHOX2 KIF26B PPL SNRNP70 AFMID TNFAIP2 EP400 RTN3 NECTIN4 GDF6 BDKRB2 BMP4 TPM1 FDFT1 SHBG CAPN2
LGALS3BP IDH3A PAQR9 EFHD2 SYNGR1 TOLLIP ACAA2 ADRA1A ALDOC CCKBR SNAP25 CECR2 GJC2 INPP4A ARHGAP20 H3C1 FUT7 CBFA2T3 LARP4B ARHGEF5 CPPED1 ING5 ZMYM2 KLHL12 RFLNB
CEP350 GPNMB EP300 TCEANC TJP1 KRAS LCN2 ENTPD1 OMD MAP2K7 TRA2A HEXA PCLAF HIBCH NOLC1 GDNF CFTR CREBBP GCLM ITGB5 MSR1 COL5A2 STXBP1 ASGR1 TXNRD1
XPR1 FNDC3A ABHD14A MIR17HG PALB2 FGGY H2AX TGFBR1 UGT1A6 NFIL3 GDF15 PEBP1 STC1 MX1 MAL C3 GRN IDH1 DNMT3A COL2A1 HBEGF CASP2 PDE7A SLC4A7 SNCG
ARHGAP29 GALM HIBADH GJA4 SMOC2 ST3GAL6 TNIK MALAT1 EFNB2 GUSB ZNF7 LGR6 KBTBD12 PCDHB11 GGACT RMDN3 GABRA3 SYT7 MOG CTXN1 PHF3 RND2 TMCC3 NAPG TMEM63A
HOMER3 NXPH3 PKDCC TUBA3E ERI2 FAR2 LDB2 BAG3 MAP2K6 NPM1 MT3 EGR4 GEM TNFSF9 SERPINF1 PSMC5 HTR6 COX6A1 PGM3 GABARAPL1 ARG1 LDHA NFIA CXCL9 CHRNA4
ITGA1 ABLIM1 TYRO3 MBD1 SYT5 DYNLT3 CDH16 FAM110C MEP1B GPSM1 GRM7 HIPK2 MFGE8 NOL3 APOA2 UCP3 VIP ID4 PIK3CA ITGB1 RASL11B GNA12 SLC38A4 CD151 TYRP1
DUSP14 SQOR CRY1 BCL3 HLA-DOB DEPDC1 AANAT CACNG3 WRAP53 PRR18 EPHX2 MBTD1 H4C9 HSPG2 SEH1L ARHGAP45 MAPK10 ERP29 PKN2 ARRDC3 UNC45B MUC1 CD1D HNF4G PRR11
SYT11 PRRC2A MRPL16 GNB4 THOC2 EEF1A2 RPL5 KRT15 PFKFB1 GNG11 SLC22A5 TSPO UGT2B7 CYBA CD86 ARNT ERCC6L2 LYN LRP1 RPL6 ECHS1 RTN4 GUCY1A1 CYP27A1 GHR
TMEM37 NRCAM DAPK3 PDCD5 TCF3 TJP2 GLS2 NPR1 PCOLCE ELOVL2 EFNB1 ENO3 CSF1R SC5D MANBA CENPS UTS2 NAT8B MYH3 SIPA1L1 RASGRP2 RO60 SLC16A11 RYR3 BICD2
IL27RA NIN GADD45B EFCAB11 RPH3A ZNF22 YWHAE COPS6 KLHL20 RCCD1 MAP6D1 SH2D2A VGF HEATR5A RORC KNSTRN ALDH9A1 KCNQ2 EIF4B GBP1 SMAD2 MAP2K2 SLC7A11 FHL2 PPP1R3C
REL ID1 ABTB3 ADCY8 PHF1 CHN1 ZKSCAN1 EIF5B SLC6A1 CLSTN1 MTF2 PLA2G6 ATP5PO MAPK11 RIOK3 SGO1 CDKN2D ACSL4 VCAN PINK1 BIN1 EIF4G2 TMT1A MVK ATP2B2
SRXN1 WNT4 YWHAZ HSPD1 RXRA SCN2A TRIM54 OAZ2 OTUD7B CPSF6 ALPK2 RAB12 RAB15 KIFAP3 OCLN DND1 CCDC106 RPUSD3 RASL10B RTTN FAXDC2 SIRT1 SDC1 AKAP12 ACOX1
IFRD1 NOX4 DNAJB9 NR1H3 H6PD PPIB DSP CCL19 RPA2 FADS3 SPRR1A ZEB2 ARPC1B MCM7 ACTA1 DHCR7 SLC10A1 PROM1 GABRE ARPP21 EFNA5 CAPN6 NAT8 YWHAH FSHR
SNCB CCN3 COPB2 MAP4K4 IFI27 ACADS MAP3K7 TPP1 GYPC CMBL CLDN5 CHEK2 NRIP1 NREP SPTBN1 CSTB WT1 NRF1 LCAT TGFB2 BASP1 CDCA7 PLA1A PFKM GRK5
CGB3 RBP4 ETFB MAF SLC25A1 APLP2 KCNIP3 HSP90AB1 GPR83 CFC1 TRAPPC3 APOBR WDR54 CLIP3 TMC5 PPA2 DDHD1 EPRS1 PCF11 EIF1AX PJA2 TINAGL1 PLPPR1 ISCA1 RALGPS2
STXBP6 PCBP1 ACAT2 ADA COL18A1 DBI GBP2 STOM SERINC3 FBN2 CCNL1 PTPN1 SELE HSD3B1 FLRT3 NECTIN1 FZD2 INCENP BMP2K PFKFB2 SGCB TOMM70 SLC30A2 CACNA1C MDH2
PEX2 PTPRA DVL1 YPEL1 TKT SOX4 MYB IKBKB PCK1 ZBTB46 MED24 TRNP1 EPCAM TBC1D10A DNAJC8 GAST RGS3 RAC2 PRODH RYR1 PGD FKBP5 LXN
